D-xylulokinase activity
Aspergillus nidulans FGSC A4, Gene Ontology annotations

Catalysis of the reaction: D-xylulose + ATP = D-xylulose 5-phosphate + ADP + H+.

Identifier: GO:0004856
Parent terms: is a phosphotransferase activity, alcohol group as acceptor; is a carbohydrate kinase activity
Aspect: molecular function
Evidence codes: IBA biological aspect of ancestor; IEA electronic annotation

Genes annotated directly (1):
- xkiA: enables, IBA; IEA
